Compound: WAY-616648
Species: Homo sapiens
Database: Probes & Drugs

Targets (9):
- CTDSP1 (CTD small phosphatase 1): biochemical pActivity 5.26
- KDM4E (lysine demethylase 4E): biochemical pActivity 4.45
- KMT2A (lysine methyltransferase 2A): biochemical pActivity 4.7
- L3MBTL1 (L3MBTL histone methyl-lysine binding protein 1): biochemical pActivity 4.65
- MEN1 (menin 1): biochemical pActivity 4.7
- NPC1 (NPC intracellular cholesterol transporter 1): biochemical pActivity 5.55
- POLB (DNA polymerase beta): biochemical pActivity 4.95
- RAB9A (RAB9A, member RAS oncogene family): biochemical pActivity 5.85
- RECQL (RecQ like helicase): biochemical pActivity 4.4
